Organism: Homo sapiens
Source: TFLink, small- and large-scale evidence (part 4 of 4)

Targets, continued:
SLC25A40, SLC25A42, SLC25A43, SLC25A44, SLC25A45, SLC25A46, SLC25A47, SLC25A48, SLC25A5, SLC25A51, SLC26A1, SLC26A10P, SLC26A11, SLC26A2, SLC26A5, SLC26A6, SLC27A1, SLC27A2, SLC27A3, SLC27A4, SLC27A5, SLC28A1, SLC29A1, SLC29A3, SLC2A1,
SLC2A10, SLC2A11, SLC2A13, SLC2A14, SLC2A2, SLC2A3, SLC2A4, SLC2A4RG, SLC2A6, SLC2A8, SLC2A9, SLC30A1, SLC30A10, SLC30A5, SLC30A6, SLC30A7, SLC30A9, SLC31A1, SLC31A2, SLC33A1, SLC33A2, SLC34A1, SLC35A1, SLC35A2, SLC35A3,
SLC35A4, SLC35A5, SLC35B1, SLC35B2, SLC35B3, SLC35C1, SLC35D1, SLC35D2, SLC35D4, SLC35E1, SLC35E2A, SLC35E2B, SLC35E3, SLC35F2, SLC35F5, SLC35F6, SLC35G1, SLC35G2, SLC35H1, SLC36A1, SLC36A3, SLC36A4, SLC37A2, SLC37A3, SLC38A1,
SLC38A10, SLC38A11, SLC38A12, SLC38A2, SLC38A3, SLC38A4, SLC38A5, SLC38A6, SLC38A7, SLC38A9, SLC39A1, SLC39A11, SLC39A13, SLC39A14, SLC39A3, SLC39A4, SLC39A5, SLC39A6, SLC39A7, SLC39A8, SLC39A9, SLC3A2, SLC41A1, SLC41A2, SLC41A3,
SLC43A1, SLC43A2, SLC44A1, SLC44A2, SLC44A3, SLC44A4, SLC45A4, SLC46A1, SLC47A1, SLC48A1, SLC49A3, SLC49A4, SLC4A11, SLC4A1AP, SLC4A2, SLC4A5, SLC4A7, SLC50A1, SLC51A, SLC51B, SLC52A2, SLC5A10, SLC5A2, SLC5A3, SLC5A6,
SLC5A9, SLC60A1, SLC60A2, SLC61A1, SLC66A1, SLC66A2, SLC66A3, SLC67A1, SLC67A2, SLC68A1, SLC6A12, SLC6A13, SLC6A14, SLC6A4, SLC6A6, SLC6A8, SLC6A9, SLC71A1, SLC71A2, SLC71A3P, SLC75A1, SLC7A1, SLC7A11, SLC7A2, SLC7A5,
SLC7A6, SLC7A6OS, SLC7A7, SLC7A9, SLC8A2, SLC8B1, SLC9A1, SLC9A5, SLC9A6, SLC9A7, SLC9A8, SLC9B1, SLC9D1, SLCO2A1, SLCO2B1, SLCO4A1, SLF1, SLIRP, SLK, SLMAP, SLTM, SLU7, SLX4, SLX4IP, SLX9,
SMAD1, SMAD2, SMAD3, SMAD4, SMAD5, SMAD6, SMAD7, SMAGP, SMAP1, SMAP2, SMARCA1, SMARCA2, SMARCA4, SMARCA5, SMARCAD1, SMARCAL1, SMARCC1, SMARCC2, SMARCD1, SMARCD2, SMARCD3, SMC1A, SMC1B, SMC2, SMC3,
SMC4, SMC5, SMC6, SMCO4, SMCR8, SMDT1, SMG1, SMG5, SMG6, SMG7, SMG8, SMG9, SMIM1, SMIM10L1, SMIM12, SMIM13, SMIM14, SMIM15, SMIM20, SMIM24, SMIM26, SMIM29, SMIM30, SMIM5, SMIM7,
SMIM8, SMKR1, SMLR1, SMN1, SMNDC1, SMO, SMOC1, SMOX, SMPD1, SMPD2, SMPD3, SMPD4, SMS, SMTN, SMU1, SMUG1, SMURF2, SMYD2, SMYD3, SMYD4, SMYD5, SNAI1, SNAI3, SNAP23, SNAP29,
SNAP47, SNAP91, SNAPC1, SNAPC2, SNAPC3, SNAPC4, SNAPC5, SNAPIN, SND1, SNED1, SNF8, SNIP1, SNN, SNRK, SNRNP200, SNRNP25, SNRNP27, SNRNP35, SNRNP40, SNRNP48, SNRNP70, SNRPA, SNRPA1, SNRPB, SNRPB2,
SNRPC, SNRPD1, SNRPD2, SNRPD3, SNRPE, SNRPF, SNRPG, SNRPN, SNTB2, SNTG1, SNU13, SNUPN, SNURF, SNW1, SNX1, SNX10, SNX11, SNX12, SNX13, SNX14, SNX15, SNX16, SNX17, SNX18, SNX19,
SNX2, SNX21, SNX22, SNX24, SNX25, SNX27, SNX29, SNX3, SNX30, SNX31, SNX33, SNX4, SNX5, SNX6, SNX7, SNX8, SNX9, SOAT1, SOAT2, SOBP, SOCS1, SOCS2, SOCS3, SOCS4, SOCS5,
SOCS6, SOCS7, SOD1, SOD2, SOHLH2, SON, SORBS2, SORBS3, SORCS2, SORD, SORL1, SORT1, SOS1, SOS2, SOWAHB, SOWAHC, SOX12, SOX13, SOX18, SOX5, SOX6, SOX7, SOX8, SOX9, SP100,
SP110, SP140L, SP2, SP3, SP4, SP5, SP6, SP7, SP8, SPA17, SPACA5, SPACA6, SPACA9, SPAG1, SPAG16, SPAG4, SPAG5, SPAG7, SPAG8, SPAG9, SPATA1, SPATA13, SPATA17, SPATA18, SPATA2,
SPATA20, SPATA24, SPATA2L, SPATA33, SPATA4, SPATA6, SPATA6L, SPATA7, SPATS2, SPC24, SPC25, SPCS1, SPCS2, SPCS3, SPDL1, SPECC1, SPECC1L, SPEF1, SPEF2, SPEG, SPEN, SPG11, SPG21, SPG7, SPHK1,
SPHK2, SPICE1, SPIDR, SPIN1, SPIN2B, SPIN3, SPIN4, SPINDOC, SPINK4, SPINT2, SPIRE1, SPIRE2, SPMAP2L, SPMIP4, SPMIP6, SPMIP8, SPNS1, SPNS2, SPOCD1, SPOCK2, SPON2, SPOP, SPOPL, SPOUT1, SPP1,
SPPL2A, SPPL2B, SPPL3, SPR, SPRED2, SPRED3, SPRING, SPRTN, SPRY1, SPRY2, SPRY4, SPRYD3, SPRYD4, SPRYD7, SPSB1, SPSB2, SPSB3, SPTAN1, SPTB, SPTBN1, SPTBN4, SPTLC1, SPTLC2, SPTSSA, SPTSSB,
SPTY2D1, SQLE, SQOR, SQSTM1, SRA1, SRARP, SRBD1, SRC, SRCAP, SRCIN1, SRD5A1, SRD5A3, SREBF1, SREBF2, SREK1, SREK1IP1, SRF, SRFBP1, SRGAP1, SRGAP2, SRGAP2B, SRGAP2C, SRGAP3, SRM, SRP14,
SRP19, SRP54, SRP68, SRP72, SRP9, SRPK1, SRPK2, SRPRA, SRPRB, SRR, SRRD, SRRM1, SRRM2, SRRM3, SRRM5, SRRT, SRSF1, SRSF10, SRSF11, SRSF2, SRSF3, SRSF4, SRSF5, SRSF6, SRSF7,
SRSF8, SRSF9, SRXN1, SS18, SS18L1, SS18L2, SSB, SSBP1, SSBP3, SSBP4, SSC4D, SSH1, SSH2, SSH3, SSNA1, SSR1, SSR2, SSR3, SSR4, SSRP1, SSTR3, SSTR5, SSU72, SSUH2, SSX2IP,
ST13, ST18, ST20, ST3GAL1, ST3GAL3, ST3GAL4, ST3GAL5, ST3GAL6, ST6GAL1, ST6GALNAC4, ST6GALNAC6, ST7, ST7L, STAB1, STAG1, STAG2, STAM, STAM2, STAP2, STAR, STARD10, STARD13, STARD3, STARD4, STARD5,
STARD6, STARD7, STARD8, STARD9, STAT1, STAT2, STAT3, STAT4, STAT5A, STAT5B, STAT6, STAU1, STC2, STEAP1, STEAP1B, STEAP2, STEAP3, STEEP1, STIL, STIM1, STIM2, STIMATE, STIMATE-MUSTN1, STIP1, STK10,
STK11, STK11IP, STK16, STK17A, STK17B, STK24, STK25, STK3, STK32C, STK33, STK35, STK36, STK38, STK38L, STK4, STK40, STKLD1, STMN1, STMN3, STMP1, STN1, STOM, STOML1, STOML2, STON2,
STPG1, STPG3, STRA8, STRADA, STRADB, STRAP, STRBP, STRIP1, STRIP2, STRN, STRN3, STRN4, STT3A, STT3B, STUB1, STUM, STX10, STX11, STX12, STX16, STX16-NPEPL1, STX18, STX1A, STX1B, STX2,
STX3, STX4, STX5, STX6, STX7, STX8, STXBP1, STXBP2, STXBP3, STXBP4, STXBP5, STXBP5L, STXBP6, STYK1, STYX, STYXL1, SUB1, SUCLA2, SUCLG1, SUCLG2, SUCO, SUDS3, SUFU, SUGCT, SUGP1,
SUGP2, SUGT1, SULF2, SULT1A1, SULT1A2, SULT1C2, SULT2A1, SULT2B1, SULT6B1, SUMF1, SUMF2, SUMO1, SUMO2, SUN1, SUN2, SUN3, SUOX, SUPT16H, SUPT20H, SUPT3H, SUPT4H1, SUPT5H, SUPT6H, SUPT7L, SUPV3L1,
SURF1, SURF2, SURF4, SUSD1, SUSD2, SUSD3, SUSD6, SUV39H1, SUV39H2, SV2A, SV2B, SVBP, SVIL, SVIP, SVOP, SWAP70, SWI5, SWSAP1, SWT1, SYAP1, SYBU, SYCE3, SYCP2, SYDE2, SYF2,
SYMPK, SYN1, SYN3, SYNCRIP, SYNDIG1L, SYNE1, SYNE2, SYNE4, SYNGAP1, SYNGR2, SYNGR4, SYNJ1, SYNJ2BP, SYNJ2BP-COX16, SYNM, SYNPO2, SYNPR, SYNRG, SYP, SYPL1, SYS1, SYS1-DBNDD2, SYT1, SYT11, SYT14,
SYT17, SYT4, SYT5, SYT7, SYT8, SYTL1, SYTL2, SYTL3, SYVN1, SZRD1, TAB1, TAB2, TAB3, TACC1, TACC2, TACC3, TACO1, TADA1, TADA2B, TADA3, TAF1, TAF10, TAF11, TAF13, TAF15,
TAF1A, TAF1B, TAF1C, TAF1D, TAF2, TAF3, TAF4, TAF5, TAF5L, TAF6, TAF6L, TAF7, TAF8, TAF9, TAF9B, TAFA2, TAFA4, TAFA5, TAFAZZIN, TAGLN2, TALDO1, TAMALIN, TAMM41, TANGO2, TANGO6,
TANK, TAOK1, TAOK2, TAOK3, TAP1, TAP2, TAPBP, TAPBPL, TAPT1, TARBP1, TARBP2, TARDBP, TARS1, TARS2, TARS3, TAS1R1, TAS2R14, TAS2R19, TASOR, TASOR2, TASP1, TATDN1, TATDN2, TATDN3, TAX1BP1,
TAX1BP3, TBC1D1, TBC1D10A, TBC1D10B, TBC1D12, TBC1D13, TBC1D14, TBC1D15, TBC1D16, TBC1D17, TBC1D19, TBC1D2, TBC1D20, TBC1D22A, TBC1D22B, TBC1D23, TBC1D24, TBC1D25, TBC1D2B, TBC1D31, TBC1D32, TBC1D4, TBC1D5, TBC1D7, TBC1D8,
TBC1D9, TBC1D9B, TBCA, TBCB, TBCC, TBCCD1, TBCD, TBCE, TBCEL, TBCK, TBK1, TBKBP1, TBL1X, TBL1XR1, TBL2, TBL3, TBP, TBPL1, TBR1, TBX1, TBX10, TBX15, TBX2, TBX21, TBX3,
TBX6, TBXAS1, TCAF1, TCAF2, TCAF2C, TCAIM, TCAP, TCEA1, TCEA2, TCEAL4, TCEAL8, TCEAL9, TCEANC, TCEANC2, TCERG1, TCF12, TCF19, TCF25, TCF3, TCF7, TCF7L2, TCFL5, TCHP, TCIM, TCIRG1,
TCN2, TCOF1, TCP1, TCP11L1, TCP11L2, TCTA, TCTN1, TCTN2, TCTN3, TDG, TDP1, TDP2, TDRD3, TDRD7, TDRKH, TDRP, TEAD1, TEAD2, TEAD3, TEAD4, TECPR1, TECPR2, TECR, TEDC1, TEDC2,
TEF, TEFM, TEKT1, TEKT2, TELO2, TENT2, TENT4A, TENT4B, TENT5A, TENT5B, TENT5C, TEP1, TEPSIN, TERF1, TERF2, TERF2IP, TERT, TESC, TESK1, TESK2, TESMIN, TET1, TET3, TEX10, TEX12,
TEX14, TEX19, TEX2, TEX261, TEX264, TEX30, TEX38, TEX55, TEX9, TF, TFAM, TFAP4, TFB1M, TFB2M, TFCP2, TFDP1, TFDP2, TFE3, TFEB, TFF1, TFF3, TFG, TFIP11, TFPI, TFPT,
TFR2, TFRC, TGDS, TGFA, TGFB1, TGFB2, TGFB3, TGFBI, TGFBR1, TGFBR2, TGFBR3, TGIF1, TGIF2, TGIF2-RAB5IF, TGM2, TGM5, TGOLN2, TGS1, TH, THADA, THAP1, THAP10, THAP11, THAP12, THAP2,
THAP3, THAP4, THAP5, THAP7, THAP8, THAP9, THBS1, THBS3, THBS4, THEM4, THEM6, THEMIS2, THG1L, THNSL1, THOC1, THOC2, THOC3, THOC5, THOC6, THOP1, THPO, THRAP3, THRB, THSD4, THTPA,
THUMPD1, THUMPD2, THUMPD3, THYN1, TIA1, TIAL1, TICAM1, TICAM2, TICRR, TIFA, TIGAR, TIGD1, TIGD2, TIGD3, TIGD4, TIGD5, TIGD6, TIGIT, TIMCC, TIMELESS, TIMM10, TIMM10B, TIMM13, TIMM17A, TIMM17B,
TIMM21, TIMM22, TIMM23, TIMM23B, TIMM29, TIMM44, TIMM8A, TIMM8B, TIMM9, TIMMDC1, TIMP1, TIMP2, TINAGL1, TINF2, TIPARP, TIPE1, TIPE2, TIPIN, TIPRL, TIRAP, TJAP1, TJP1, TJP2, TJP3, TK1,
TK2, TKFC, TKT, TLCD1, TLCD2, TLCD3A, TLCD3B, TLCD4, TLCD4-RWDD3, TLCD5, TLDC2, TLE1, TLE2, TLE3, TLE4, TLE5, TLE6, TLK1, TLK2, TLL2, TLN2, TLNRD1, TLR3, TLX2, TM2D1,
TM2D2, TM2D3, TM4SF1, TM4SF5, TM6SF2, TM7SF2, TM7SF3, TM9SF1, TM9SF2, TM9SF3, TM9SF4, TMA16, TMA7, TMBIM1, TMBIM4, TMBIM6, TMC4, TMC6, TMC7, TMC8, TMCC1, TMCC2, TMCC3, TMCO1, TMCO2,
TMCO4, TMCO6, TMED1, TMED10, TMED2, TMED3, TMED4, TMED5, TMED6, TMED7, TMED8, TMED9, TMEM101, TMEM102, TMEM105, TMEM106A, TMEM106B, TMEM106C, TMEM107, TMEM109, TMEM11, TMEM114, TMEM115, TMEM116, TMEM120A,
TMEM120B, TMEM121, TMEM123, TMEM126A, TMEM126B, TMEM127, TMEM129, TMEM131, TMEM132A, TMEM132B, TMEM134, TMEM135, TMEM139, TMEM140, TMEM141, TMEM143, TMEM144, TMEM145, TMEM147, TMEM14A, TMEM14B, TMEM14C, TMEM150A, TMEM150B, TMEM150C,
TMEM158, TMEM160, TMEM161A, TMEM161B, TMEM165, TMEM167A, TMEM167B, TMEM169, TMEM170A, TMEM170B, TMEM175, TMEM177, TMEM178B, TMEM179, TMEM179B, TMEM18, TMEM181, TMEM182, TMEM183A, TMEM184A, TMEM184C, TMEM185B, TMEM186, TMEM191B, TMEM191C,
TMEM192, TMEM198, TMEM200B, TMEM201, TMEM203, TMEM205, TMEM208, TMEM209, TMEM212, TMEM214, TMEM216, TMEM217, TMEM218, TMEM219, TMEM220, TMEM222, TMEM230, TMEM231, TMEM232, TMEM234, TMEM237, TMEM242, TMEM243, TMEM245, TMEM248,
TMEM25, TMEM250, TMEM253, TMEM254, TMEM255A, TMEM255B, TMEM256, TMEM256-PLSCR3, TMEM258, TMEM259, TMEM260, TMEM263, TMEM266, TMEM267, TMEM268, TMEM272, TMEM278, TMEM33, TMEM35B, TMEM37, TMEM38A, TMEM39A, TMEM39B, TMEM41A, TMEM41B,
TMEM42, TMEM43, TMEM44, TMEM45A, TMEM45B, TMEM50A, TMEM50B, TMEM51, TMEM52, TMEM53, TMEM59, TMEM59L, TMEM60, TMEM62, TMEM63A, TMEM63B, TMEM63C, TMEM65, TMEM67, TMEM68, TMEM69, TMEM70, TMEM79, TMEM80, TMEM82,
TMEM86A, TMEM86B, TMEM87A, TMEM87B, TMEM8B, TMEM9, TMEM91, TMEM94, TMEM98, TMEM9B, TMF1, TMIGD3, TMOD3, TMPO, TMPPE, TMPRSS3, TMPRSS4, TMPRSS5, TMPRSS6, TMPRSS9, TMSB10, TMSB4X, TMT1A, TMT1B, TMTC2,
TMTC3, TMTC4, TMUB1, TMUB2, TMX1, TMX2, TMX3, TMX4, TNFAIP1, TNFAIP2, TNFAIP3, TNFAIP8, TNFRSF10A, TNFRSF10B, TNFRSF10C, TNFRSF10D, TNFRSF11A, TNFRSF12A, TNFRSF14, TNFRSF19, TNFRSF1A, TNFRSF21, TNFRSF9, TNFSF10, TNFSF12,
TNFSF13, TNFSF4, TNIP1, TNIP2, TNK1, TNK2, TNKS, TNKS2, TNNC2, TNNI3K, TNNT1, TNPO1, TNPO2, TNPO3, TNRC18, TNRC6A, TNRC6B, TNRC6C, TNS1, TNS2, TNS3, TNS4, TOB1, TOB2, TOE1,
TOGARAM1, TOGARAM2, TOLLIP, TOM1, TOM1L2, TOMM20, TOMM22, TOMM34, TOMM40, TOMM40L, TOMM5, TOMM6, TOMM7, TOMM70, TONSL, TOP1, TOP1MT, TOP2A, TOP2B, TOP3A, TOP3B, TOP6BL, TOPBP1, TOPORS, TOR1A,
TOR1AIP1, TOR1AIP2, TOR1B, TOR2A, TOR3A, TOR4A, TOX3, TOX4, TP53, TP53BP1, TP53BP2, TP53I11, TP53I13, TP53I3, TP53INP1, TP53INP2, TP53RK, TP53TG5, TPCN1, TPCN2, TPD52, TPD52L1, TPD52L2, TPGS1, TPGS2,
TPH2, TPI1, TPK1, TPM1, TPM3, TPM4, TPMT, TPP1, TPP2, TPPP, TPPP3, TPR, TPRA1, TPRG1, TPRG1L, TPRKB, TPRN, TPST1, TPST2, TPT1, TPX2, TRA2A, TRA2B, TRABD, TRABD2A,
TRABD2B, TRADD, TRAF1, TRAF2, TRAF3, TRAF3IP2, TRAF3IP3, TRAF5, TRAF6, TRAF7, TRAFD1, TRAIP, TRAK1, TRAK2, TRAM1, TRAM2, TRAP1, TRAPPC1, TRAPPC10, TRAPPC11, TRAPPC12, TRAPPC13, TRAPPC14, TRAPPC2, TRAPPC2B,
TRAPPC2L, TRAPPC3, TRAPPC4, TRAPPC5, TRAPPC6A, TRAPPC6B, TRAPPC8, TRAPPC9, TRDMT1, TREH, TREX1, TREX2, TRIAP1, TRIB1, TRIB3, TRIM11, TRIM13, TRIM15, TRIM17, TRIM23, TRIM24, TRIM25, TRIM26, TRIM27, TRIM28,
TRIM29, TRIM3, TRIM31, TRIM32, TRIM33, TRIM35, TRIM36, TRIM37, TRIM38, TRIM39, TRIM4, TRIM40, TRIM41, TRIM44, TRIM45, TRIM46, TRIM47, TRIM5, TRIM50, TRIM52, TRIM62, TRIM65, TRIM67, TRIM69, TRIM74,
TRIM8, TRIM9, TRIO, TRIOBP, TRIP10, TRIP11, TRIP12, TRIP13, TRIP4, TRIQK, TRIR, TRIT1, TRMT1, TRMT10A, TRMT10B, TRMT10C, TRMT11, TRMT112, TRMT13, TRMT1L, TRMT2A, TRMT44, TRMT5, TRMT6, TRMT61A,
TRMT61B, TRMU, TRNAU1AP, TRNP1, TRNT1, TROAP, TRPC1, TRPC4AP, TRPC7, TRPM4, TRPM7, TRPT1, TRPV2, TRPV3, TRRAP, TRUB1, TRUB2, TSACC, TSC1, TSC2, TSC22D1, TSC22D2, TSC22D3, TSC22D4, TSEN15,
TSEN2, TSEN34, TSEN54, TSFM, TSG101, TSGA10, TSGA10IP, TSHR, TSHZ1, TSHZ2, TSKU, TSLIG1, TSLIG2, TSLIG3A, TSLIG3B, TSLIG3C, TSN, TSNARE1, TSNAX, TSNAX-DISC1, TSNAXIP1, TSPAN1, TSPAN10, TSPAN12, TSPAN13,
TSPAN14, TSPAN17, TSPAN19, TSPAN3, TSPAN31, TSPAN4, TSPAN8, TSPAN9, TSPYL1, TSPYL2, TSPYL4, TSR1, TSR2, TSR3, TSSC4, TSSK3, TSSK6, TST, TSTD2, TSTD3P, TTBK2, TTC1, TTC12, TTC13, TTC14,
TTC16, TTC17, TTC19, TTC21A, TTC21B, TTC23, TTC23L, TTC27, TTC28, TTC29, TTC3, TTC31, TTC32, TTC33, TTC34, TTC38, TTC39A, TTC39B, TTC39C, TTC4, TTC5, TTC7A, TTC7B, TTC8, TTC9,
TTC9C, TTF1, TTF2, TTI1, TTI2, TTK, TTL, TTLL1, TTLL10, TTLL11, TTLL12, TTLL13, TTLL4, TTLL5, TTLL6, TTLL9, TTPAL, TTR, TTYH1, TTYH3, TUBA1A, TUBA1B, TUBA1C, TUBA4A, TUBB,
TUBB2A, TUBB2B, TUBB3, TUBB4B, TUBD1, TUBE1, TUBG1, TUBG2, TUBGCP3, TUBGCP4, TUBGCP5, TUBGCP6, TUFM, TUFT1, TULP3, TULP4, TUSC2, TUT1, TUT4, TUT7, TVP23B, TVP23C, TWF1, TWF2, TWNK,
TWSG1, TXLNA, TXLNG, TXN, TXN2, TXNDC11, TXNDC12, TXNDC15, TXNDC16, TXNDC17, TXNDC5, TXNDC9, TXNIP, TXNL1, TXNL4A, TXNL4B, TXNRD1, TXNRD2, TXNRD3, TYK2, TYMP, TYMS, TYRO3, TYSND1, TYW1,
TYW1B, TYW2, TYW3, TYW5, TZMP1, U2AF1, U2AF1L4, U2AF2, U2SURP, UAP1, UAP1L1, UBA1, UBA2, UBA3, UBA5, UBA52, UBA6, UBA7, UBAC1, UBAC2, UBALD1, UBALD2, UBAP1, UBAP1L, UBAP2,
UBAP2L, UBASH3B, UBB, UBC, UBE2B, UBE2C, UBE2D1, UBE2D2, UBE2D3, UBE2D4, UBE2E1, UBE2E3, UBE2F, UBE2F-SCLY, UBE2G1, UBE2G2, UBE2H, UBE2I, UBE2J1, UBE2J2, UBE2L3, UBE2L6, UBE2M, UBE2N, UBE2O,
UBE2Q1, UBE2Q2P16, UBE2R2, UBE2S, UBE2T, UBE2V1, UBE2V2, UBE2W, UBE2Z, UBE3A, UBE3B, UBE3C, UBE3D, UBE4A, UBE4B, UBFD1, UBIAD1, UBL3, UBL4A, UBL5, UBL7, UBN1, UBN2, UBOX5, UBP1,
UBQLN1, UBQLN2, UBQLN4, UBR1, UBR2, UBR3, UBR4, UBR5, UBR7, UBTD1, UBTF, UBXN1, UBXN10, UBXN11, UBXN2A, UBXN2B, UBXN4, UBXN6, UBXN7, UBXN8, UCHL3, UCHL5, UCK1, UCK2, UCKL1,
UCN2, UCP2, UEVLD, UFC1, UFD1, UFL1, UFM1, UFSP1, UFSP2, UGCG, UGDH, UGGT1, UGGT2, UGP2, UGT2A3, UGT2B10, UGT2B4, UGT2B7, UHMK1, UHRF1, UHRF2, UIMC1, ULK1, ULK3, ULK4,
UMAD1, UMPS, UNC119, UNC119B, UNC13A, UNC13B, UNC13D, UNC45A, UNC50, UNC5B, UNC79, UNC80, UNC93A, UNC93B1, UNG, UNKL, UPB1, UPF1, UPF2, UPF3A, UPK2, UPK3BL1, UPP1, UPP2, UPRT,
UQCC1, UQCC2, UQCC3, UQCC4, UQCC5, UQCC6, UQCR10, UQCR11, UQCRB, UQCRC2, UQCRH, UQCRQ, URB1, URB2, URGCP, URI1, URM1, UROC1, UROD, UROS, USB1, USE1, USF1, USF2, USHBP1,
USO1, USP10, USP11, USP12, USP13, USP14, USP15, USP16, USP18, USP2, USP20, USP22, USP24, USP25, USP27X, USP28, USP3, USP30, USP31, USP32, USP33, USP34, USP35, USP36, USP37,
USP38, USP39, USP4, USP40, USP42, USP43, USP44, USP45, USP47, USP48, USP49, USP5, USP53, USP54, USP6NL, USP7, USP8, USP9X, USP9Y, USPL1, UTP11, UTP14A, UTP15, UTP20, UTP23,
UTP25, UTP3, UTP4, UTP6, UTRN, UTS2B, UVRAG, UVSSA, UXS1, UXT, VAC14, VAMP1, VAMP2, VAMP3, VAMP4, VAMP5, VAMP7, VAMP8, VANGL2, VAPA, VAPB, VARS1, VARS2, VASN, VASP,
VAT1, VAV2, VAV3, VAX2, VCAN, VCF2, VCL, VCP, VCPIP1, VCPKMT, VDAC1, VDAC2, VDAC3, VEGFA, VEGFB, VEPH1, VEZF1, VGF, VGLL4, VHL, VIL1, VILL, VIP, VIPAS39, VIRMA,
VKORC1, VKORC1L1, VLDLR, VMA12, VMA21, VMA22, VMAC, VMP1, VNN1, VNN3P, VPS11, VPS13A, VPS13B, VPS13C, VPS13D, VPS16, VPS18, VPS25, VPS26A, VPS26B, VPS26C, VPS28, VPS29, VPS33A, VPS33B,
VPS35, VPS35L, VPS36, VPS37A, VPS37B, VPS37C, VPS37D, VPS39, VPS41, VPS45, VPS4A, VPS4B, VPS50, VPS51, VPS52, VPS53, VPS54, VPS72, VPS8, VPS9D1, VRK1, VRK2, VRK3, VRTN, VSIG10,
VSIG10L, VSIG2, VSIR, VSNL1, VSTM2L, VTA1, VTI1A, VTI1B, VTN, VWA1, VWA2, VWA5A, VWA5B2, VWA7, VWA8, VWC2L, VWCE, VXN, WAC, WAPL, WARS1, WARS2, WAS, WASF1, WASF2,
WASHC2A, WASHC2C, WASHC3, WASHC4, WASHC5, WASL, WBP1, WBP11, WBP1L, WBP2, WBP4, WDCP, WDFY1, WDFY2, WDFY3, WDHD1, WDPCP, WDR1, WDR11, WDR12, WDR13, WDR18, WDR19, WDR20, WDR24,
WDR25, WDR26, WDR27, WDR3, WDR31, WDR33, WDR35, WDR36, WDR37, WDR38, WDR4, WDR41, WDR43, WDR44, WDR45, WDR45B, WDR46, WDR47, WDR48, WDR5, WDR53, WDR54, WDR55, WDR59, WDR5B,
WDR6, WDR62, WDR7, WDR70, WDR73, WDR74, WDR75, WDR76, WDR77, WDR81, WDR82, WDR83, WDR83OS, WDR87, WDR89, WDR90, WDR91, WDR93, WDSUB1, WDTC1, WEE1, WFDC3, WFIKKN1, WFS1, WHAMM,
WHR1, WHRN, WIPF2, WIPI1, WIPI2, WIZ, WNK1, WNK2, WNK4, WNT10A, WNT2B, WNT3, WNT9B, WRAP53, WRAP73, WRN, WRNIP1, WSB1, WSB2, WTAP, WTIP, WWC1, WWC2, WWOX, WWP1,
WWP2, XAB2, XBP1, XKR9, XPC, XPNPEP1, XPNPEP3, XPO1, XPO4, XPO5, XPO6, XPO7, XPOT, XRCC1, XRCC2, XRCC3, XRCC4, XRCC5, XRCC6, XRN1, XRN2, XRRA1, XTBD1, XXYLT1, XYLT2,
YAE1, YAF2, YAP1, YARS1, YBEY, YBX1, YBX2, YBX3, YDJC, YEATS4, YES1, YIF1A, YIF1B, YIPF1, YIPF2, YIPF3, YIPF4, YIPF5, YIPF6, YJU2, YJU2B, YKT6, YLPM1, YME1L1, YOD1,
YPEL1, YPEL2, YPEL3, YPEL5, YRDC, YTHDC1, YTHDC2, YTHDF1, YTHDF2, YTHDF3, YWHAB, YWHAE, YWHAG, YWHAH, YWHAQ, YWHAZ, YY1, YY1AP1, ZAP70, ZAR1L, ZBBX, ZBED11, ZBED4, ZBED5, ZBED6,
ZBED8, ZBED8L, ZBTB1, ZBTB10, ZBTB11, ZBTB12, ZBTB14, ZBTB17, ZBTB18, ZBTB2, ZBTB20, ZBTB22, ZBTB24, ZBTB25, ZBTB26, ZBTB3, ZBTB33, ZBTB34, ZBTB35, ZBTB37, ZBTB38, ZBTB39, ZBTB4, ZBTB40, ZBTB41,
ZBTB42, ZBTB43, ZBTB44, ZBTB45, ZBTB47, ZBTB48, ZBTB49, ZBTB5, ZBTB6, ZBTB7A, ZBTB7B, ZBTB7C, ZBTB8A, ZBTB8B, ZBTB9, ZC2HC1A, ZC2HC1C, ZC3H10, ZC3H11A, ZC3H12A, ZC3H12D, ZC3H13, ZC3H14, ZC3H15, ZC3H18,
ZC3H3, ZC3H4, ZC3H6, ZC3H7A, ZC3H7B, ZC3H8, ZC3HAV1, ZC3HC1, ZC4H2, ZCCHC10, ZCCHC12, ZCCHC14, ZCCHC17, ZCCHC18, ZCCHC2, ZCCHC4, ZCCHC7, ZCCHC8, ZCCHC9, ZCRB1, ZCWPW1, ZCWPW2, ZDHHC1, ZDHHC11, ZDHHC12,
ZDHHC13, ZDHHC14, ZDHHC16, ZDHHC17, ZDHHC18, ZDHHC19, ZDHHC2, ZDHHC20, ZDHHC24, ZDHHC3, ZDHHC4, ZDHHC5, ZDHHC6, ZDHHC7, ZDHHC8, ZDHHC9, ZEB1, ZER1, ZFAND1, ZFAND2A, ZFAND2B, ZFAND3, ZFAND4, ZFAND5, ZFAND6,
ZFAT, ZFC3H1, ZFHX2, ZFHX3, ZFP1, ZFP14, ZFP2, ZFP30, ZFP36, ZFP36L1, ZFP36L2, ZFP37, ZFP41, ZFP64, ZFP69, ZFP69B, ZFP82, ZFP90, ZFP91, ZFP91-CNTF, ZFPL1, ZFPM1, ZFR2, ZFTA, ZFTRAF1,
ZFX, ZFYVE1, ZFYVE16, ZFYVE19, ZFYVE21, ZFYVE26, ZFYVE27, ZFYVE28, ZFYVE9, ZG16B, ZGPAT, ZGRF1, ZHX1, ZHX1-C8orf76, ZHX2, ZHX3, ZIK1, ZIM2, ZKSCAN1, ZKSCAN2, ZKSCAN3, ZKSCAN4, ZKSCAN5, ZKSCAN8, ZMAT2,
ZMAT3, ZMAT5, ZMIZ1, ZMIZ2, ZMPSTE24, ZMYM1, ZMYM2, ZMYM3, ZMYM4, ZMYM5, ZMYM6, ZMYND11, ZMYND12, ZMYND19, ZMYND8, ZNF10, ZNF100, ZNF101, ZNF106, ZNF107, ZNF112, ZNF114, ZNF117, ZNF12, ZNF121,
ZNF133, ZNF134, ZNF136, ZNF138, ZNF14, ZNF140, ZNF142, ZNF143, ZNF146, ZNF148, ZNF155, ZNF16, ZNF160, ZNF165, ZNF169, ZNF17, ZNF174, ZNF175, ZNF18, ZNF180, ZNF181, ZNF182, ZNF184, ZNF185, ZNF189,
ZNF19, ZNF195, ZNF197, ZNF2, ZNF20, ZNF200, ZNF202, ZNF205, ZNF207, ZNF211, ZNF212, ZNF217, ZNF219, ZNF221, ZNF222, ZNF223, ZNF224, ZNF225, ZNF226, ZNF227, ZNF23, ZNF230, ZNF232, ZNF233, ZNF234,
ZNF235, ZNF24, ZNF248, ZNF25, ZNF250, ZNF251, ZNF253, ZNF254, ZNF256, ZNF257, ZNF26, ZNF260, ZNF263, ZNF266, ZNF267, ZNF268, ZNF273, ZNF274, ZNF276, ZNF277, ZNF28, ZNF280A, ZNF280B, ZNF280C, ZNF280D,
ZNF282, ZNF283, ZNF284, ZNF285, ZNF286A, ZNF286B, ZNF292, ZNF296, ZNF3, ZNF30, ZNF300, ZNF304, ZNF317, ZNF318, ZNF319, ZNF320, ZNF321P, ZNF322, ZNF324, ZNF324B, ZNF329, ZNF331, ZNF333, ZNF334, ZNF335,
ZNF337, ZNF33A, ZNF34, ZNF341, ZNF343, ZNF345, ZNF346, ZNF347, ZNF350, ZNF354A, ZNF358, ZNF362, ZNF367, ZNF37A, ZNF382, ZNF383, ZNF384, ZNF385A, ZNF391, ZNF394, ZNF395, ZNF396, ZNF397, ZNF398, ZNF404,
ZNF408, ZNF41, ZNF410, ZNF414, ZNF415, ZNF416, ZNF417, ZNF419, ZNF420, ZNF425, ZNF426, ZNF428, ZNF43, ZNF430, ZNF431, ZNF432, ZNF433, ZNF436, ZNF438, ZNF439, ZNF44, ZNF440, ZNF441, ZNF442, ZNF443,
ZNF444, ZNF445, ZNF446, ZNF449, ZNF45, ZNF451, ZNF460, ZNF461, ZNF468, ZNF473, ZNF48, ZNF480, ZNF484, ZNF485, ZNF486, ZNF487, ZNF488, ZNF490, ZNF491, ZNF493, ZNF496, ZNF497, ZNF500, ZNF501, ZNF503,
ZNF507, ZNF510, ZNF511, ZNF511-PRAP1, ZNF512, ZNF512B, ZNF513, ZNF514, ZNF516, ZNF517, ZNF518A, ZNF519, ZNF524, ZNF525, ZNF526, ZNF527, ZNF528, ZNF529, ZNF530, ZNF540, ZNF543, ZNF544, ZNF546, ZNF547, ZNF548,
ZNF549, ZNF550, ZNF551, ZNF552, ZNF554, ZNF555, ZNF556, ZNF557, ZNF561, ZNF562, ZNF563, ZNF564, ZNF565, ZNF566, ZNF567, ZNF568, ZNF569, ZNF57, ZNF570, ZNF571, ZNF572, ZNF573, ZNF574, ZNF576, ZNF579,
ZNF580, ZNF581, ZNF582, ZNF583, ZNF584, ZNF585A, ZNF585B, ZNF587, ZNF587B, ZNF589, ZNF593, ZNF594, ZNF596, ZNF597, ZNF598, ZNF599, ZNF600, ZNF605, ZNF606, ZNF607, ZNF608, ZNF609, ZNF610, ZNF611, ZNF613,
ZNF614, ZNF615, ZNF616, ZNF619, ZNF620, ZNF621, ZNF622, ZNF623, ZNF625, ZNF625-ZNF20, ZNF626, ZNF627, ZNF628, ZNF629, ZNF638, ZNF639, ZNF641, ZNF646, ZNF649, ZNF652, ZNF653, ZNF654, ZNF655, ZNF658, ZNF66,
ZNF660, ZNF664, ZNF668, ZNF669, ZNF670, ZNF670-ZNF695, ZNF672, ZNF674, ZNF675, ZNF680, ZNF682, ZNF684, ZNF687, ZNF688, ZNF689, ZNF69, ZNF691, ZNF692, ZNF695, ZNF696, ZNF697, ZNF699, ZNF7, ZNF70, ZNF700,
ZNF701, ZNF703, ZNF704, ZNF706, ZNF707, ZNF708, ZNF709, ZNF71, ZNF710, ZNF713, ZNF714, ZNF721, ZNF724, ZNF738, ZNF74, ZNF740, ZNF746, ZNF747, ZNF749, ZNF75D, ZNF76, ZNF761, ZNF763, ZNF764, ZNF765,
ZNF766, ZNF768, ZNF77, ZNF770, ZNF771, ZNF772, ZNF773, ZNF774, ZNF775, ZNF776, ZNF778, ZNF780A, ZNF780B, ZNF781, ZNF782, ZNF783, ZNF784, ZNF786, ZNF787, ZNF788P, ZNF789, ZNF79, ZNF790, ZNF791, ZNF792,
ZNF799, ZNF8, ZNF800, ZNF805, ZNF808, ZNF81, ZNF813, ZNF816, ZNF821, ZNF823, ZNF827, ZNF829, ZNF83, ZNF830, ZNF836, ZNF837, ZNF839, ZNF84, ZNF841, ZNF844, ZNF845, ZNF846, ZNF85, ZNF850, ZNF852,
ZNF853, ZNF860, ZNF862, ZNF875, ZNF878, ZNF888, ZNF891, ZNF90, ZNF91, ZNF92, ZNF93, ZNFX1, ZNG1A, ZNG1B, ZNG1C, ZNG1E, ZNG1F, ZNHIT1, ZNHIT2, ZNHIT3, ZNHIT6, ZNRD2, ZNRF1, ZNRF2, ZNRF3,
ZPR1, ZRANB2, ZRANB3, ZRSR2, ZSCAN10, ZSCAN12, ZSCAN16, ZSCAN20, ZSCAN21, ZSCAN22, ZSCAN23, ZSCAN25, ZSCAN26, ZSCAN29, ZSCAN30, ZSCAN31, ZSCAN32, ZSCAN5A, ZSCAN9, ZSWIM1, ZSWIM3, ZSWIM4, ZSWIM6, ZSWIM7, ZSWIM8,
ZSWIM9, ZUP1, ZW10, ZWILCH, ZWINT, ZYG11A, ZYG11B, ZYX, ZZEF1, ZZZ3

Transcription factor: SAP130 (Sin3A associated protein 130)
